Organism: Homo sapiens
Source: Harmonizome dataset GO Biological Process Annotations 2023
Set type: biological process
Association: gene-biological process associations from curated gene annotations
Measurement: association by literature curation

Genes (299):
BIRC7, MORF4L1, PPP2R3B, MCRS1, MBTD1, NR4A1, BRD8, CTBP1, ANAPC15, BRINP1, PRR11, E4F1, DMAP1, INO80, ANAPC7, TSC2, AKT2, NUPR2, CDC27, MAP2K6, BMP4, POU4F1, TMEM8B, DAPK3, BRCA1,
MEN1, DAB2IP, ANAPC16, TFPT, CALR, NFRKB, EPC1, TTLL12, ATM, FOXM1, TP53INP1, BMP2, TGFBR1, JADE1, RPS15A, BOP1, RNF2, DHCR24, TP53I13, HMGA2, ANAPC13, YEATS4, MBIP, INHA, FZR1,
EPC2, CDKN1A, ZNRF4, TP73, INO80B, PTPRK, FGFR2, HSP90AB1, ACTR5, ING3, CDK11A, SIK1, NF2, XIAP, INO80E, MYOG, ANAPC11, TNFSF13B, KAT5, CDC20, HNRNPU, PIM3, BIN1, PPP1R15A, TGM1,
TRIM21, JUND, HRAS, CDC26, BRINP2, NEK6, YY1AP1, CDK10, AFAP1L2, TGFB2, ANAPC10, CCNF, TXLNG, CYLD, TGFB1, PLK1, PUM1, PLAGL1, CEL, RPRD1B, JUN, HIPK2, SIRT1, CDKN3, MARK4,
ETFA, MASTL, SON, ACTB, GPER1, YEATS2, LRP6, PKD2, TADA3, USP51, PPP1R9B, FOXE3, RPRM, RACK1, STK11, PCLAF, DYNLT3, ACTR8, IQGAP1, ANAPC5, THAP1, LIN9, ASAH2, TARDBP, CNTD1,
CDC123, SIPA1, ABL1, FASTKD4, TP53, BIRC3, MX2, SOX9, MAPK12, YWHAE, THAP5, HBP1, TTC28, RUVBL1, PIM2, PPP1R13B, GADD45B, WDR12, GADD45A, CDK5RAP3, ZNF268, MECOM, DLGAP5, NEK7, MCM2,
NLRP2B, TADA2A, MEAF6, RARA, SPATA22, MRGBP, CDK6, ZZZ3, CDK7, BIRC8, PHACTR4, CITED2, EVI2B, C6orf89, CDKN2A, SIRT2, DR1, ACTL6A, CKS2, INSM1, BRD7, YY1, PPM1A, ESX1, ANAPC1,
KIF20B, RHOB, NUPR1, ANAPC4, TBX3, BMAL1, CDK9, GMNC, LILRB1, L3MBTL1, TP53BP2, CDC23, NUDT6, TRIM32, TENT5B, PTK6, CDK4, DCUN1D3, STAT3, JADE3, RAD23A, PRKACA, BEX1, JUNB, SND1,
FYRD1, BRINP3, PES1, UHRF2, CDC16, ZNF703, CKS1B, PRDM11, PER2, KAT14, RNF167, ZBTB17, JADE2, ING4, CDKN1B, INSM2, GMNN, TAF6, VPS72, BMP7, FBXO5, IFNW1, GRK5, ZBTB49, SUV39H1,
INTS13, EIF4G2, TRL-AAG2-1, CCNL2, UHMK1, TSPYL2, FIGNL1, HOXC9, SCAND3, EP400, RB1, PKD1, IRF1, SGF29, MDM2, RNF20, RNF112, MYC, RRP8, MAGEA4, RUNX3, HCFC1, PRCC, MCIDAS, PROX1,
NANOS3, MAEA, RUVBL2, SRPK2, PTPRC, ADARB1, WDR5, ZPR1, ANKRD17, HPGD, NOP53, CDK11B, GATA3, RNF40, KAT7, LEP, ALOX15B, NEK9, PNPT1, MORF4L2, FZD9, HOXD10, METTL3, TSC1, ANAPC2,
UCHL5, CCPG1, KAT2A, CDK5, GADD45G, ANKK1, INO80D, CHEK1, GBF1, BARD1, TRRAP, SMIM22, CDT1, INO80C, SFRP1, BTG4, BIRC2, ING5, HTRA2, SDCBP, RHEBP1, RPS6KA2, NBN, KAT2B

Gene list: regulation of cell cycle
Any process that modulates the rate or extent of progression through the cell cycle. (Gene Ontology, GO_0051726)
Link: http://amigo.geneontology.org/amigo/term/GO_0051726
